# maturity-onset diabetes of the young type 11

Organism: Xenopus tropicalis
Source: Alliance of Genome Resources disease annotations
Evidence codes: IEA electronic annotation

A maturity-onset diabetes of the young that has material basis in heterozygous mutation in the BLK gene on chromosome 8p23-p22.

Associated genes (1):
- blk (BLK proto-oncogene, Src family tyrosine kinase): implicated via orthology, IEA based on BLK (Hsa)

Identifier: DOID:0111109
Synonyms: BLK-related condition; MODY11
Parent terms: is a maturity-onset diabetes of the young
